GMP synthase (glutamine-hydrolyzing) activity
Mus musculus, Gene Ontology annotations

Catalysis of the reaction: ATP + XMP + L-glutamine + H2O = AMP + diphosphate + GMP + L-glutamate + 2H+.

Identifier: GO:0003922
Parent terms: is a carbon-nitrogen ligase activity, with glutamine as amido-N-donor
Child terms with annotated genes: GMP synthase activity (1)
Aspect: molecular function
Evidence codes: IDA direct assay; IEA electronic annotation; ISO sequence orthology

Genes annotated directly (1):
- Gmps (guanine monophosphate synthetase): enables, IDA (part of GMP biosynthetic process) PMID:240826; IDA PMID:240826; IEA; ISO
